Organism: Homo sapiens
Source: miEAA, miRTarBase mature

microRNAs (5):
- hsa-miR-1-3p
- hsa-miR-125b-5p
- hsa-miR-155-5p
- hsa-miR-186-5p
- hsa-miR-25-3p

microRNA set: WDR11
